Organism: Homo sapiens
Source: Human Phenotype Ontology gene annotations

Genes with this phenotype in their diseases (11):
- RTL1 (retrotransposon Gag like 1): Kagami-Ogata syndrome due to paternal uniparental disomy of chromosome 14 (ORPHA:96334, occasional)
- MEG3 (maternally expressed 3): Kagami-Ogata syndrome due to paternal uniparental disomy of chromosome 14 (ORPHA:96334, occasional)
- CCDC8 (coiled-coil domain containing 8 subunit of 3M complex): 3M syndrome 3 (OMIM:614205, 6/6)
- DYM (dymeclin): Dyggve-Melchior-Clausen disease (OMIM:223800, 3/15)
- OBSL1 (obscurin like cytoskeletal adaptor 1): 3M syndrome 2 (OMIM:612921, 8/8)
- GFM2 (GTP dependent ribosome recycling factor mitochondrial GFM2): Combined oxidative phosphorylation defect type 39 (ORPHA:565624, occasional)
- RAB33B (RAB33B, member RAS oncogene family): Smith-McCort dysplasia 2 (OMIM:615222, 1/4)
- DLK1 (delta like non-canonical Notch ligand 1): Kagami-Ogata syndrome due to paternal uniparental disomy of chromosome 14 (ORPHA:96334, occasional)
- ITPR1 (inositol 1,4,5-trisphosphate receptor type 1): spinocerebellar ataxia type 29 (OMIM:117360, 1/1)
- SATB2 (SATB homeobox 2): SATB2-associated syndrome due to a chromosomal rearrangement (ORPHA:251028, occasional)
- RSPRY1 (ring finger and SPRY domain containing 1): Progressive spondyloepimetaphyseal dysplasia-short stature-short fourth metatarsals-intellectual disability syndrome (ORPHA:457395, frequent)

Phenotype: Prominent calcaneus
Protruding heel bone, or calcaneus.
Identifier: HP:0012428
Synonyms: Prominent heel bone
Parent terms: is a Abnormality of the calcaneus
